Organism: Mus musculus
Source: Mouse Genome Informatics, Mammalian Phenotype annotations of single-gene genotypes

Genes whose perturbation gives this phenotype (1):
- Rai1 (retinoic acid induced 1): Rai1<tm1Jrl>/Rai1<+> PMID:20663924

Phenotype: increased amylin secretion
greater than normal production or release of the polypeptide hormone that is normally co-secreted with insulin by the beta cells of the pancreatic islets of Langerhans and is known to inhibit glucagon secretion, delay gastric emptying, and act as a satiety agent
Identifier: MP:0014124
Synonyms: increased IAPP secretion; increased islet amyloid polypeptide secretion
Parent terms: is a abnormal amylin secretion
